cellular response to cordycepin
Rattus norvegicus, Gene Ontology annotations

Any process that results in a change in state or activity of a cell (in terms of movement, secretion, enzyme production, gene expression, etc.) as a result of a cordycepin stimulus.

Identifier: GO:1904310
Synonyms: cellular response to 3'-deoxyadenosine
Parent terms: is a cellular response to nitrogen compound; is a cellular response to oxygen-containing compound; is a response to cordycepin
Aspect: biological process
Evidence codes: IEP expression pattern

Genes annotated directly (1):
- Ppp1r15a (protein phosphatase 1, regulatory subunit 15A): involved in, IEP PMID:21597460
